Medullary Thymic Epithelial Cell Type 2 - Thoracic Thymus
Homo sapiens, Enrichr library HuBMAP ASCTplusB augmented 2022

Set type: marker genes of a cell type
Resource: https://hubmapconsortium.github.io/ccf-asct-reporter/

Genes (106):
- AC007325.2
- ACKR1 (atypical chemokine receptor 1 (Duffy blood group))
- ADGRL4 (adhesion G protein-coupled receptor L4)
- APLNR (apelin receptor)
- C12orf56 (chromosome 12 open reading frame 56)
- C1QA (complement C1q A chain)
- C1QB (complement C1q B chain)
- C1QC (complement C1q C chain)
- CALML3 (calmodulin like 3)
- CALML5 (calmodulin like 5)
- CCDC3 (coiled-coil domain containing 3)
- CCL18 (C-C motif chemokine ligand 18)
- CCL19 (C-C motif chemokine ligand 19)
- CCL2 (C-C motif chemokine ligand 2)
- CCL21 (C-C motif chemokine ligand 21)
- CCL25 (C-C motif chemokine ligand 25)
- CCN3 (cellular communication network factor 3)
- CD14 (CD14 molecule)
- CDH5 (cadherin 5)
- CDS1 (CDP-diacylglycerol synthase 1)
- CFC1 (cryptic, EGF-CFC family member 1)
- CLCA2 (chloride channel accessory 2)
- CNTN4 (contactin 4)
- COX4I2 (cytochrome c oxidase subunit 4I2)
- CSTA (cystatin A)
- CXCL1 (C-X-C motif chemokine ligand 1)
- CXCL11 (C-X-C motif chemokine ligand 11)
- CXCL12 (C-X-C motif chemokine ligand 12)
- CYP26B1 (cytochrome P450 family 26 subfamily B member 1)
- DLL4 (delta like canonical Notch ligand 4)
- DMRT2 (doublesex and mab-3 related transcription factor 2)
- DPT (dermatopontin)
- EDNRA (endothelin receptor type A)
- EPB41L3 (erythrocyte membrane protein band 4.1 like 3)
- ESRP1 (epithelial splicing regulatory protein 1)
- EYA4 (EYA transcriptional coactivator and phosphatase 4)
- F10 (coagulation factor X)
- FAM13C (family with sequence similarity 13 member C)
- FCGR3A (Fc gamma receptor IIIa)
- FGF17 (fibroblast growth factor 17)
- FMOD (fibromodulin)
- FOXN1 (forkhead box N1)
- FOXS1 (forkhead box S1)
- GASK1B (golgi associated kinase 1B)
- GJA5 (gap junction protein alpha 5)
- HAO2 (hydroxyacid oxidase 2)
- HLA-DQA1 (major histocompatibility complex, class II, DQ alpha 1)
- HSPB8 (heat shock protein family B (small) member 8)
- IL1R2 (interleukin 1 receptor type 2)
- IL20RA (interleukin 20 receptor subunit alpha)
- IRS4 (insulin receptor substrate 4)
- KANK4 (KN motif and ankyrin repeat domains 4)
- KRT13 (keratin 13)
- KRT14 (keratin 14)
- KRT15 (keratin 15)
- KRT16 (keratin 16)
- KRT17 (keratin 17)
- KRT19 (keratin 19)
- KRT5 (keratin 5)
- KRT6A (keratin 6A)
- KRT75 (keratin 75)
- KRT77 (keratin 77)
- KRT84 (keratin 84)
- LGALS2 (galectin 2)
- LUM (lumican)
- MAL2 (mal, T cell differentiation protein 2)
- MARCO (macrophage receptor with collagenous structure)
- MMP9 (matrix metallopeptidase 9)
- MRPS18B (mitochondrial ribosomal protein S18B)
- MUC3A (mucin 3A, cell surface associated)
- MXRA5 (matrix remodeling associated 5)
- MYH8 (myosin heavy chain 8)
- NPY1R (neuropeptide Y receptor Y1)
- NTHL1 (nth like DNA glycosylase 1)
- NTN4 (netrin 4)
- PAX9 (paired box 9)
- PKP1 (plakophilin 1)
- PMP22 (peripheral myelin protein 22)
- PRSS22 (serine protease 22)
- RNASE1 (ribonuclease A family member 1, pancreatic)
- ROBO4 (roundabout guidance receptor 4)
- RP11-64B16.2
- S100A14 (S100 calcium binding protein A14)
- SAA1 (serum amyloid A1)
- SCARA5 (scavenger receptor class A member 5)
- SCEL (sciellin)
- SDC2 (syndecan 2)
- SERPINB5 (serpin family B member 5)
- SIGLEC7 (sialic acid binding Ig like lectin 7)
- SLIT2 (slit guidance ligand 2)
- SLPI (secretory leukocyte peptidase inhibitor)
- SMOC2 (SPARC related modular calcium binding 2)
- SNCG (synuclein gamma)
- SOD3 (superoxide dismutase 3)
- SORCS2 (sortilin related VPS10 domain containing receptor 2)
- SPARCL1 (SPARC like 1)
- SPINK5 (serine peptidase inhibitor Kazal type 5)
- TBATA (thymus, brain and testes associated)
- TENM2 (teneurin transmembrane protein 2)
- TFF3 (trefoil factor 3)
- TMEM176B (transmembrane protein 176B)
- TP53AIP1 (tumor protein p53 regulated apoptosis inducing protein 1)
- TRIM29 (tripartite motif containing 29)
- TYW3 (tRNA-yW synthesizing protein 3 homolog)
- UBD (ubiquitin like modifier D)
- VIM (vimentin)
